abnormality of the renal cortex
Homo sapiens, Harmonizome dataset HPO Gene-Disease Associations

An abnormality of the cortex of the kidney. (Human Phenotype Ontology, HP_0011035)

Link: http://compbio.charite.de/hpoweb/showterm?id=HP:0011035
Set type: phenotype
Association: gene-phenotype associations by mapping disease genes to disease phenotypes
Measurement: association by data aggregation

Genes (19):
- CD96 (CD96 molecule)
- CEP290 (centrosomal protein 290)
- XPNPEP3 (X-prolyl aminopeptidase 3)
- NIPBL (NIPBL cohesin loading factor)
- ETFA (electron transfer flavoprotein subunit alpha)
- MUC1 (mucin 1, cell surface associated)
- INVS (inversin)
- NPHP4 (nephrocystin 4)
- NPHP1 (nephrocystin 1)
- BSND (barttin CLCNK type accessory subunit beta)
- ETFB (electron transfer flavoprotein subunit beta)
- ABCD3 (ATP binding cassette subfamily D member 3)
- ETFDH (electron transfer flavoprotein dehydrogenase)
- NPHP3 (nephrocystin 3)
- PKHD1 (PKHD1 ciliary IPT domain containing fibrocystin/polyductin)
- PEX1 (peroxisomal biogenesis factor 1)
- SKIC3 (SKI3 subunit of superkiller complex)
- TMEM67 (transmembrane protein 67)
- NEK8 (NIMA related kinase 8)
